Relations of Homo sapiens EFHD2 in curated interaction databases, through Pathway Commons

EFHD2 interacts with ACTB (IntAct/BioGRID) [PMID 26496610]; ACTR2 (BioGRID) [PMID 26344197]; APP (BioGRID) [PMID 21832049]; ARPC1B (BioGRID) [PMID 36380368]; ARPC2 (BioGRID) [PMID 26344197]; ARPC3 (BioGRID) [PMID 26344197]; ARPC4 (BioGRID) [PMID 26344197]; ATG16L1 (BioGRID) [PMID 30196744]; BAP1 (BioGRID) [PMID 35446349]; BICD2 (BioGRID) [PMID 28718761]; BMI1 (IntAct) [PMID 34316702]; BRD4 (BioGRID) [PMID 32416067]; BTF3 (BioGRID) [PMID 33644029]; CDH1 (BioGRID) [PMID 25468996]; CENPM (BioGRID) [PMID 33961781]; CFTR (IntAct) [PMID 36012204]; CHMP4A (BioGRID) [PMID 22863883]; CHMP4C (BioGRID) [PMID 31586073]; COASY (BioGRID) [PMID 22863883]; CTBP1 (IntAct) [PMID 31041561]; DCAF15 (BioGRID) [PMID 31452512]; DCK (BioGRID) [PMID 22863883]; DNAJB1 (BioGRID) [PMID 35831314]; DTX3 (BioGRID) [PMID 33403043]; DYNC1LI2 (BioGRID) [PMID 28718761].
EFHD2 interacts with E2F4 (BioGRID) [PMID 35253629]; ECHDC1 (BioGRID) [PMID 35831314]; EFTUD2 (BioGRID) [PMID 28515276]; ELAVL1 (BioGRID) [PMID 19322201]; ENG (IntAct/BioGRID) [PMID 31540324]; ENO2 (BioGRID) [PMID 22863883]; ESR1 (IntAct/BioGRID) [PMID 31527615]; ESR2 (BioGRID) [PMID 29509190]; FBXO6 (BioGRID) [PMID 22268729]; FBXW7 (BioGRID) [PMID 33658012]; FCGR2A (BioGRID) [PMID 33961781]; FSD1 (IntAct/BioGRID) [PMID 28514442, 33961781]; FYTTD1 (BioGRID) [PMID 33961781]; GBF1 (BioGRID) [PMID 31519766]; GFUS (BioGRID) [PMID 22863883]; GLRX3 (BioGRID) [PMID 22863883]; GMPS (BioGRID) [PMID 22863883]; GSX1 (BioGRID) [PMID 33961781]; GTF2E2 (IntAct/BioGRID) [PMID 28514442, 33961781]; HDAC6 (BioGRID) [PMID 35676659]; HSPA1A (BioGRID) [PMID 32687490]; HSPA1B (BioGRID) [PMID 32687490]; HSPA5 (BioGRID) [PMID 36042349]; HSPA7 (BioGRID) [PMID 32687490]; IDH1 (BioGRID) [PMID 22863883].
EFHD2 interacts with KBTBD4 (BioGRID) [PMID 33417871]; LIMA1 (IntAct/BioGRID) [PMID 26496610]; LRRC40 (BioGRID) [PMID 35831314]; LRRK2 (BioGRID) [PMID 20876399]; MAPT (IntAct) [PMID 35063084]; MB21D2 (BioGRID) [PMID 35831314]; MTAP (BioGRID) [PMID 18346207]; MTPN (BioGRID) [PMID 33961781]; MYC (BioGRID) [PMID 35013218]; MYH10 (IntAct/BioGRID) [PMID 30021884]; MYH9 (IntAct/BioGRID) [PMID 26496610]; MYO18A (IntAct/BioGRID) [PMID 26496610]; NMRAL1 (BioGRID) [PMID 31796584]; NUPR1 (BioGRID) [PMID 32780723]; OLA1 (BioGRID) [PMID 35831314]; OR2K2 (BioGRID) [PMID 33961781]; OR5F1 (BioGRID) [PMID 33961781]; OVOL2 (BioGRID) [PMID 35896951]; PAN2 (BioGRID) [PMID 23398456]; PAPSS2 (BioGRID) [PMID 35831314]; PHLPP1 (BioGRID) [PMID 33397691]; PIK3CA (IntAct) [PMID 34591642]; PLEKHA4 (BioGRID) [PMID 31091453]; PRKD1 (IntAct/BioGRID) [PMID 31980649]; PRNP (BioGRID) [PMID 36543142].
EFHD2 interacts with PTPN11 (BioGRID) [PMID 22863883]; RAB11A (BioGRID) [PMID 37232246]; RAB25 (BioGRID) [PMID 37232246]; RAB35 (BioGRID) [PMID 35831314]; RAD51D (IntAct) [PMID 16710300]; RAE1 (BioGRID) [PMID 26344197]; RBM39 (BioGRID) [PMID 28302793]; RCN1 (BioGRID) [PMID 22863883]; RDH12 (BioGRID) [PMID 33961781]; RECQL4 (BioGRID) [PMID 29229926]; RHBDD1 (BioGRID) [PMID 31177093]; RHBDF2 (BioGRID) [PMID 31177093]; RHOD (BioGRID) [PMID 31871319]; RIGI (BioGRID) [PMID 32513696]; RNF38 (BioGRID) [PMID 35568845]; SETDB1 (BioGRID) [PMID 27732843]; SNRNP27 (BioGRID) [PMID 33961781]; SOX2 (BioGRID) [PMID 21280222]; SSH1 (BioGRID) [PMID 28675297]; STARD10 (BioGRID) [PMID 35831314]; STAU1 (BioGRID) [PMID 36232890]; SWSAP1 (IntAct) [PMID 31665741]; TAS2R41 (BioGRID) [PMID 33961781]; TIPARP (BioGRID) [PMID 35439318]; TMOD1 (BioGRID) [PMID 26344197].
EFHD2 interacts with TRIM67 (BioGRID) [PMID 36215168]; TYMS (BioGRID) [PMID 33961781]; UNG (BioGRID) [PMID 35831314]; USP11 (BioGRID) [PMID 28040451]; USP14 (BioGRID) [PMID 30425250]; USP47 (BioGRID) [PMID 33961781]; VARS1 (BioGRID) [PMID 26344197]; VCP (BioGRID) [PMID 35562734]; YWHAE (BioGRID) [PMID 23472066]; ZRANB1 (BioGRID) [PMID 35944360].